ethanolamine metabolic process
Macaca mulatta, Gene Ontology annotations

The chemical reactions and pathways involving ethanolamine (2-aminoethanol), an important water-soluble base of phospholipid (phosphatidylethanolamine).

Identifier: GO:0006580
Synonyms: ethanolamine metabolism
Parent terms: is a amine metabolic process; is a primary alcohol metabolic process
Aspect: biological process
Evidence codes: IBA biological aspect of ancestor; IEA electronic annotation

Genes annotated directly (2):
- ALPL (alkaline phosphatase, biomineralization associated): involved in, IEA
- GDE1 (glycerophosphodiester phosphodiesterase 1): involved in, IBA
